Organism: Bos taurus
Source: Gene Ontology annotations
Aspect: molecular function
Evidence codes: ISS sequence or structural similarity

Genes annotated directly (1):
- MFSD1 (major facilitator superfamily domain containing 1): enables, ISS (has input CHEBI:191202; has start location lysosomal lumen; has target end location cytosol)

GO term: dipeptide uniporter activity
Catalysis of the transport of a dipeptide across a membrane; transport is independent of the movement of any other molecular species.
Identifier: GO:0160178
Parent terms: is a uniporter activity; is a dipeptide transmembrane transporter activity
